Organism: Homo sapiens
Source: GenCC gene-disease validity submissions

Genes (2):
- CASR (calcium sensing receptor): definitive (autosomal recessive, ClinGen) PMID:7493018 PMID:7717399; strong (autosomal dominant, Labcorp Genetics (formerly Invitae)) PMID:11807402 PMID:14985373; strong (autosomal recessive, Labcorp Genetics (formerly Invitae)) PMID:7054696 PMID:9253359; supportive (autosomal recessive, Orphanet)
- TRPV6 (transient receptor potential cation channel subfamily V member 6): supportive (autosomal recessive, Orphanet) PMID:29861107

Disease: neonatal severe primary hyperparathyroidism
Identifier: MONDO:0009397
